Organism: Homo sapiens
Source: TISSUES (Jensen lab), knowledge channel; confidence from 1 to 5
Aspect: BrendaTissueOBO

Genes annotated directly: confidence 4, UniProtKB-RC (182):
PRG4, CDK5RAP3, PAPLN, PRSS36, TREM1, AMPD3, SERPINA1, NMNAT1, HYAL2, FCRLB, RNF166, CSF2RA, ITGB2, IDH3B, PUM3, BMP2K, SCAMP5, POLR1F, CYBRD1, IFIT1, ZNF770, DMGDH, DPP7, S100A4, LAG3,
RDH11, AKT1S1, PRDM8, CR2, MMP3, KDELR3, VIT, AOAH, YIPF1, FGGY, MMP1, RGS12, DCAF8, BTN3A1, IL6ST, VOPP1, SELENBP1, ECM1, UBXN11, RIPK2, KYNU, EIF3M, NFYC, PDHX, HNRNPL,
VPS37A, CTSS, MESD, CXCL16, TRIM62, PLEKHA7, RMC1, SLC12A9, CHMP6, ZNF185, ZNF773, FNTA, CRTAC1, CELF2, FKBP7, CRLF3, HOXC9, PTGS2, TIMD4, WDR81, NBL1, BZW1, CCR3, ADAMTS4, ZNF385B,
ADGRE5, PKN1, MAP7D3, GPR132, PPP1CA, PNOC, CENPL, VNN2, MTFMT, EED, PCBP2, MLLT3, DDOST, DOCK11, CNBP, SYNE3, ENTPD1, ICA1, ANTXR2, PTPRC, MEDAG, RAD52, SLC66A3, TENT5A, MRPL20,
HOMER1, MON1A, BEST1, EIF3C, RPS20, MARCO, FCGR3A, SLAMF7, CHMP3, PPP1R8, ANP32A, RPS6KA4, BANK1, CST3, PANK3, ZFYVE19, EFEMP1, SPPL2A, THBS4, ARID4B, CCN4, FKBP11, FBXO44, SS18L1, ZNF225,
EI24, TBC1D10A, CD28, CCND3, HOXC6, EFEMP2, APOBEC3G, VTA1, SDIM1, OLR1, ARRDC2, FSTL1, NR2C2AP, NCK1, DDX49, HINFP, PATL1, CERT1, CD74, CLCN7, HDHD2, MCFD2, NACA, UNC13D, P4HB,
PPP1CB, PIK3AP1, MEI1, USB1, ALDH2, STAT5A, PCOLCE2, IKZF5, SHC1, CARD9, RNF114, CISD2, NBN, RAB1B, NACA2, PEX6, B7Z8C9_HUMAN, HTATIP2, MBTD1, MALL, FAAP20, GALNT5, SPECC1L, RHBDF2, DIP2B,
SMPDL3A, MMP13, TCTN2, TM6SF1, DTNB, SPG21, ATP5MJ

Term: tendon
A tough cord or band of dense white fibrous connective tissue that unites a muscle with some other part (as a bone) and transmits the force which the muscle exerts.
Identifier: BTO:0001356
Parent terms: is a connective tissue; part of vertebrate muscular system
Child terms with annotated genes: tendon sheath (182)
